# PID_IL3_PATHWAY

Organism: Rattus norvegicus
Source: MSigDB C2, Enrichment Map gene sets
Note: members projected from human orthologs

Genes (23):
- Id1 (inhibitor of DNA binding 1)
- Pik3r1 (phosphoinositide-3-kinase regulatory subunit 1)
- Stat5a (signal transducer and activator of transcription 5A)
- Prkaca (protein kinase cAMP-activated catalytic subunit alpha)
- Cish (cytokine inducible SH2-containing protein)
- Stat5b (signal transducer and activator of transcription 5B)
- Grb2 (growth factor receptor bound protein 2)
- Bcl2l1 (Bcl2-like 1)
- Pim1 (Pim-1 proto-oncogene, serine/threonine kinase)
- Gab2 (GRB2-associated binding protein 2)
- Il3ra (interleukin 3 receptor subunit alpha)
- Csf2rb (colony stimulating factor 2 receptor subunit beta)
- Ptpn11 (protein tyrosine phosphatase, non-receptor type 11)
- Cebpb (CCAAT/enhancer binding protein beta)
- Ywhaz (tyrosine 3-monooxygenase/tryptophan 5-monooxygenase activation protein, zeta)
- Hdac1 (histone deacetylase 1)
- Jak2 (Janus kinase 2)
- Srp9 (signal recognition particle 9)
- Ywhag (tyrosine 3-monooxygenase/tryptophan 5-monooxygenase activation protein, gamma)
- Shc1 (SHC adaptor protein 1)
- Prkacb (protein kinase cAMP-activated catalytic subunit beta)
- Cnksr1 (connector enhancer of kinase suppressor of Ras 1)
- Osm (oncostatin M)
